chr4 4071445 4071886
Gallus gallus, miEAA, miRBase Cluster precursor

microRNAs (2):
- gga-mir-15c
- gga-mir-16c
